# MP_ABNORMAL_HAIR_FOLLICLE_BULGE_MORPHOLOGY

Organism: Mus musculus
Source: MSigDB 2026.2.Mm, Mammalian Phenotype Ontology

any structural anomaly in the area located in the bottom of the permanent portion of a resting (telogen) hair follicle where the cells of the external root sheath of the hair follicle are contiguous with the basal layer of the epidermis; this portion of the follicle is involved in the generation of a new hair at the onset of the hair growth cycle (anagen) and contains the hair follicle stem cells

Members (5):
Acer1 Gsdma3 Herc3 Kdm7a Pex3

Exact source: MP:0009759
